LBX2 (ladybird homeobox 2)
Homo sapiens, ChEA3 tissue library, upper GI

Content: genes co-expressed with the factor in samples of this tissue

Co-expressed genes (300):
RP11-27I1.4 HCAR3 IFNWP19 NDUFV2P1 ZBTB45P2 CYP27B1 VXN AC068279.3 AC093724.2 HCG4P7 FAM91A3P GAPDHS NBEAP3 CPSF1P1 CDRT15P1 ZBTB32 LRRC37A15P TP53TG3D FAM25G MYADML2 TUBA3D KRT8P46 IL9RP3 DUXAP8 CSAG3
NLRP3P1 HNRNPA1P7 RNF2P1 SPTLC1P1 IGHE RIOX1 HPD RP11-262H14.11 ZBTB45P1 ULK4P2 SPDYE18 RBBP4P2 TRIM17 POLDIP2 E2F4 RP11-23J9.7 PCBP2 RP11-73B2.6 SH3BP1 RP11-495P10.10 RP11-723O4.3 BMS1P3 UBE2L4 RP11-211N8.3 FAM238A
KRT18P7 NBPF7P RP11-343C2.9 RP11-55J15.2 RP3-465N24.5 RP11-404P21.9 CYP4F23P IGKV3OR2-268 UOX SFTA3 UHRF2P1 RP11-508N22.9 ENPP7P4 RPL23AP1 AC243587.1 HMGN2P5 PRSS51 AC010547.9 XXBAC-BPG181B23.6 AC027682.1 LA16C-60H5.7 AC012501.3 RP11-402G3.3 RP11-274B21.13 BMS1P7
CATSPERZ RP11-184J23.2 RP11-77K12.5 RP11-346M5.1 SAA2-SAA4 CDRT15 RP11-50E11.2 RP11-403P17.5 UBE2L2 ANKRD20A17P CTD-2547E10.6 RP11-274B21.2 FDPSP7 AL450992.6 SPDYE2B RP11-392E22.5 TUBA3E TSSK1B IFITM4P OR7E28P RP11-343C2.7 RP11-192N10.2 SAA4 FAM91A1 XXBAC-BPG32J3.20
AP002884.2 CYP4F25P ZP3RP MED28P7 AGAP13P RP11-69H7.2 GS1-259H13.13 ZNF705EP ST3GAL1P1 TSSK2 AC004381.8 KRT8P47 RP11-141C7.5 AC131097.4 RP11-84A14.6 RP11-885B4.2 WHR1B AC010642.2 RP11-369J21.13 RP11-403I13.9 RP11-496I2.5 TRGV2 VWFP1 RP11-690I21.3 PCBP2P1
AP005242.1 PDZK1P1 AC092835.2 NBPF5P AQP2 RP3-511B24.5 CTD-2285G11.1 PPP1R2P1 CTC-250P20.2 SIGLEC22P ACOT6 LDHAL6B DPPA2P4 AC007272.3 AC018804.6 CLDN34 GPR79P NUP210P3 CH17-478G19.2 RAB40AL FAM90A12 CSPG4P13 C3orf85 RP11-1036E20.7 OR8T1P
ANTXRLP1 RP11-23J9.6 OR5BK1P IGKJ2 KRTAP5-2 ACTG1P10 RP11-96A1.4 RP11-702H23.2 CYP4A26P RNY4P13 AC096579.13 RP11-303G3.6 RP11-236F9.2 AC003958.1 KRT41P TRBV27 MT1DP RP5-1173I20.1 CD101 ANTXRL RBMY2BP NUTM2B TRGV3 HHATL MYBPC1
DDIT4L RP11-1221G12.2 IGKJ1 ADAM21 HCG22 CACNA1S RP11-58C22.1 PGBD4P3 OR6E1P C5orf67 TRGV4 DEFB109B RP11-15B24.3 CTD-2575K13.6 TRGV1 KCNK4 AC114737.3 GCSHP3 GRIFIN FAM25BP PKD1L3 RP11-645C24.4 CTD-2313N18.7 BP-2171C21.2 IGHGP
RP11-157L3.6 RP11-100G15.12 RNASE2 RBMY2CP RBMY2DP AC007389.1 SERTM2 IMPA1P1 SNX18P26 KRT18P60 OOSP1 RP11-119D9.4 RP11-403I13.4 TMSB4XP6 BMS1P21 RP11-193F5.4 TPBGL LDC1P OR5E1P MRPS6P2 PARP4P3 REG3G CRP RP5-1065J22.4 EIF4BP2
MAL2 TTN CYP2G1P DRC11L IGKJ4 RP11-119F19.4 AC144568.4 OR5BT1P OR52V1P CALML3 UMOD OR1H1P DPYS RP11-231I13.2 RP11-104G3.2 RP11-65N13.6 ANKRD18CP RP11-848G14.2 MYOT RP11-752G15.4 CTB-75G16.1 RP11-402G3.5 AKR1C8 PSPC1P1 CEACAM20
AC055876.1 NUS1P2 FRG2KP RP11-403F21.4 NRN1L RP11-551L14.8 AC073464.7 MYH7 OR6F1 OR5BA1P RPL29P23 CYP19A1 RP13-210D15.9 SLC25A24P1 AF001550.9 HMGN2P27 SIGLEC6 RP11-10K17.3 RP11-454P7.3 RP11-132M7.2 MAGEB17 PDPK2P RP11-506K19.1 UBE2Q2P11 RP11-81A22.5
HCG27 ACSM1 AF011889.5 LILRA3 RP11-475I24.9 RP11-12A20.11 BLID HSFY2 ORM1 RP11-618P13.1 CICP4 XX-FW81066F1.2 TRGV5 RP11-686G8.1 CCDC179 FGL1 CPO FAM187B2P RP13-210D15.4 RP11-119J18.1 OR2C3 PFN1P10 KRT37 HMGN2P36 RP13-228J13.10
